# Ehlers-Danlos syndrome spondylodysplastic type 2

Organism: Mus musculus
Source: Alliance of Genome Resources disease annotations
Evidence codes: IEA electronic annotation

An Ehlers-Danlos syndrome that is characterized by aged appearance, developmental delay, short stature, craniofacial disproportion, generalized osteopenia, defective wound healing, hypermobile joints, hypotonic muscles, and loose but elastic skin and has material basis in compound heterozygous mutation in the B3GALT6 gene.

Associated genes (1):
- B3galt6 (UDP-Gal:betaGal beta 1,3-galactosyltransferase, polypeptide 6): implicated via orthology, IEA based on B3GALT6 (Hsa)

Identifier: DOID:0050802
Synonyms: EDSP2; EDSSPD2; Ehlers-Danlos syndrome, progeroid type, 2
Parent terms: is a autosomal recessive disease; is a Ehlers-Danlos syndrome
